# U2 snRNA binding

Organism: Bos taurus
Source: Gene Ontology annotations
Aspect: molecular function
Evidence codes: IBA biological aspect of ancestor; IEA electronic annotation

Binding to a U2 small nuclear RNA (U2 snRNA).

Genes annotated directly (4):
- COIL (coilin): enables, IBA
- ISG20 (interferon stimulated exonuclease gene 20): enables, IEA
- SF3B3 (splicing factor 3b subunit 3): enables, IBA
- SNRPA1 (small nuclear ribonucleoprotein polypeptide A'): enables, IEA

Identifier: GO:0030620
Parent terms: is a snRNA binding
